# PMC10984988__F9

Organism: Homo sapiens
Source: Harmonizome dataset PFOCR Pathway Figure Associations 2024
Set type: pathway
Association: protein-pathway associations extracted from figures in published literature
Measurement: association by literature curation

Insights from bioinformatics analysis reveal that lipopolysaccharide induces activation of chemokine-related signaling pathways in human nasal epithelial cells (Pathway Figure Optical Character Recognition, )

Genes (10):
BIRC3, CCL20, CSF1, CSF3, IRAK2, LCN2, NFKBIZ, RELB, SAA1, TNF

Study: PMC10984988
Link: https://pfocr.wikipathways.org/figures/PMC10984988__F9.html
